Organism: Canis lupus familiaris
Source: Gene Ontology annotations
Aspect: biological process
Evidence codes: IEA electronic annotation

Genes annotated directly: involved in, IEA (4):
CDC7, INO80, DBF4B, A0A8I3N6F7

GO term: positive regulation of nuclear cell cycle DNA replication
Any process that activates or increases the frequency, rate or extent of the DNA-dependent DNA replication that occurs in the nucleus of eukaryotic organisms as part of the cell cycle.
Identifier: GO:0010571
Synonyms: positive regulation of DNA replication involved in S phase; positive regulation of DNA replication involved in S-phase
Parent terms: is a regulation of nuclear cell cycle DNA replication; is a positive regulation of cell cycle process; is a positive regulation of DNA-templated DNA replication
Regulates: positively regulates nuclear DNA replication
